Organism: Homo sapiens
Source: Enrichr library Rummagene kinases
Set type: gene sets mined from supplementary tables of open-access papers
Resource: https://rummagene.com/

Genes (49):
- CD274 (CD274 molecule)
- FANCA (FA complementation group A)
- RASGEF1A (RasGEF domain family member 1A)
- RPTOR (regulatory associated protein of MTOR complex 1)
- NF2 (NF2, moesin-ezrin-radixin like (MERLIN) tumor suppressor)
- FLT1 (fms related receptor tyrosine kinase 1)
- FRS2 (fibroblast growth factor receptor substrate 2)
- CUX1 (cut like homeobox 1)
- GNA13 (G protein subunit alpha 13)
- DTX1 (deltex E3 ubiquitin ligase 1)
- TCF3 (transcription factor 3)
- IRF4 (interferon regulatory factor 4)
- LRRK2 (leucine rich repeat kinase 2)
- CREBBP (CREB binding lysine acetyltransferase)
- IKZF1 (IKAROS family zinc finger 1)
- H2AC8 (H2A clustered histone 8)
- MLH1 (mutL homolog 1)
- H2AC4 (H2A clustered histone 4)
- PCBP1 (poly(rC) binding protein 1)
- SMARCB1 (SWI/SNF related BAF chromatin remodeling complex subunit B1)
- HRAS (HRas proto-oncogene, GTPase)
- BTG2 (BTG anti-proliferation factor 2)
- ERG (ETS transcription factor ERG)
- BCL10 (BCL10 immune signaling adaptor)
- ARAF (A-Raf proto-oncogene, serine/threonine kinase)
- TNFRSF11A (TNF receptor superfamily member 11a)
- CEBPA (CCAAT enhancer binding protein alpha)
- KAT6A (lysine acetyltransferase 6A)
- MAP3K1 (mitogen-activated protein kinase kinase kinase 1)
- TRAF5 (TNF receptor associated factor 5)
- CBL (Cbl proto-oncogene)
- KIT (KIT proto-oncogene, receptor tyrosine kinase)
- HDAC4 (histone deacetylase 4)
- BIRC3 (baculoviral IAP repeat containing 3)
- CDK12 (cyclin dependent kinase 12)
- VHL (von Hippel-Lindau tumor suppressor)
- ZMYM3 (zinc finger MYM-type containing 3)
- PTPN2 (protein tyrosine phosphatase non-receptor type 2)
- STAT5A (signal transducer and activator of transcription 5A)
- SOX2 (SRY-box transcription factor 2)
- FGF4 (fibroblast growth factor 4)
- SETBP1 (SET binding protein 1)
- FBXO11 (F-box protein 11)
- PHF6 (PHD finger protein 6)
- EP300 (EP300 lysine acetyltransferase)
- PPP2R1A (protein phosphatase 2 scaffold subunit Aalpha)
- MED12 (mediator complex subunit 12)
- NRAS (NRAS proto-oncogene, GTPase)
- ATRX (ATRX chromatin remodeler)

Gene set: PMC10293251-41408 2023 876 MOESM1 ESM.docx-0-AKT1 AKT1
Study: PMC10293251
